PMC5312331-oncotarget-07-59556-s005.xlsx-HRP-Tumor Vs Normal up-Upwnregulated mRNAs In Samples From HPR
Homo sapiens, Enrichr library Rummagene signatures

Study: PMC5312331
Set type: gene sets mined from supplementary tables of open-access papers
Resource: https://rummagene.com/

Labelled up (240):
KRT19, ENC1, PRDX4, USP16, TNFRSF18, PRR19, TUBB3, CGN, FKBP11, MSI2, DDX55, AKR7L, CD24, PRSS8, NKAP, H4C8, CCNO, TEDC2, POSTN, PPP1R14B, RABL6, PACSIN1, SCGB2A1, ZDHHC9, H4C5,
CLIC6, TRAF2, FUT8, ECE2, SRD5A1, GGA1, DNAJC12, SFN, CHD4, THOC6, EPHA10, CASK, GPRIN1, H4C16, RAB25, CLDN3, KCNK1, SP3, PPIG, SP9, PSG8, CENPM, COPG1, SYT7, KLK1,
SLC52A2, ARHGEF16, ESRRG, MARVELD3, SPDEF, ALYREF, FOXA1, KNOP1, FA2H, CHRDL2, SPAG4, DERL3, DENND1A, EEA1, P3H4, SAPCD2, MESP1, SYNGR3, HES6, SMPDL3B, EPOP, ADAM28, MCM2, KIF4B, OCIAD2,
H4C9, COL9A3, SLC25A19, MTDH, PROM2, CAST, CEACAM5, RGS17, PSG1, PSG6, B4GALNT4, H4C1, H4C13, PPFIA1, RNF213, H2AC19, PCP4, PHLDA2, SLC52A1, RAMP1, KRT8, DLGAP5, CEACAM1, SEZ6L2, SRCIN1,
SRRM2, UBE2S, CEACAM7, BIK, CILP2, PLPP5, H4C15, OPLAH, PCLAF, GOLT1A, TERF1, LRATD2, ESRP1, DAP, PMAIP1, SOCS4, CD27, CCN4, NEK2, SCGB2A2, BICDL1, HM13, ZIC2, GPC2, NECTIN4,
H2AZ2, PNOC, SPP1, PSG9, DNAJC22, KIF11, CBX3, TMEM132A, ZCCHC7, IQCB1, RMI2, TRIM46, JPT1, DNAH14, REL, PDCD7, H4C2, NAXE, KDELR3, COL17A1, TAF1D, ESPN, GJB2, TIGD3, VGF,
TMEM184A, CLDN4, MMP11, SCRIB, TNFRSF17, FBXO41, FOXA3, H4C3, H4C11, FEN1, AKR7A2, STRIP2, NUCKS1, H4C4, NOPCHAP1, CDKN3, PTPN12, SMCHD1, PIMREG, CLDN23, FAM114A1, SOWAHB, CDK1, UBE2C, SOX4,
LMAN1, CTHRC1, CEACAM6, MLEC, KRTCAP3, SCNN1B, TMEM63C, PYCR1, SFSWAP, H4C6, HACD3, OVOL1, NPM3, MRPS17, UGP2, AKR7A3, SUSD4, DNMT1, PYCR3, FASTKD4, TIMP1, SPINK1, RAB26, H4C14, H2AC20,
H4C12, MMP9, RASEF, TMEM45B, CDCA4, UPF2, BTBD2, MMP12, C2CD4A, FBXW11, PSG3, WDR86, XKRX, UBE2T, KCNA3, C2CD2, RHOV, SRP72, PSG4, HMGB3, MARCKSL1, SGPP2, RNF183, RASAL1, NFATC2IP,
TUSC3, RPL7L1, SERINC2, BCL11A, H2AC18, HSPA1B, PSG7, CDC20, RPS14, EFNA3, HJURP, GALNT1, KIF4A, NSD2, ALK
